# combined pituitary hormone deficiency 2

Organism: Homo sapiens
Source: Rat Genome Database disease ontology annotations
Evidence codes: EXP inferred from experiment; IAGP association of genotype and phenotype

A combined pituitary hormone deficiency that has material basis in homozygous or compound heterozygous mutation in the PROP1 gene on chromosome 5q35.

Genes annotated directly (1):
- PROP1 (PROP paired-like homeobox 1): EXP from CTD; IAGP from ClinVar; IAGP from OMIM; 18 more

Identifier: DOID:0061020
Synonyms: ateliotic dwarfism with hypogonadism; combined pituitary hormone deficiency type 2; CPHD2; Hanhart dwarfism; pituitary dwarfism III
Parent terms: is a autosomal recessive disease; is a combined pituitary hormone deficiency
